Organism: Drosophila melanogaster
Source: Alliance of Genome Resources curated wild-type expression

Genes expressed here (3):
- sNPF (short neuropeptide F precursor): (adult stage, immunohistochemistry) PMID:20575072; (adult stage, in situ reporter) PMID:20575072
- Or49a (Odorant receptor 49a): (adult stage, in situ reporter) PMID:16139208
- Or85f (Odorant receptor 85f): (adult stage, RNA in situ) PMID:16139209; (adult stage, in situ reporter) PMID:16139209; 1 more

Structure: antennal lobe glomerulus DL4
Dorso-lateral glomerulus of the adult antennal lobe. It is a small glomerulus surrounded by glomeruli D, DL3 and DA1.
Identifier: FBbt:00003965
Synonyms: antennal glomerulus DL4
Parent terms: is a adult olfactory antennal lobe glomerulus
